# CUCUUCC

Organism: Homo sapiens
Source: miEAA, miRBase Seed family mature

microRNAs (1):
- hsa-miR-1236-3p
